Organism: Homo sapiens
Source: Enrichr library Jensen TISSUES (part 1 of 3)
Set type: genes or proteins expressed in a tissue or cell type
Resource: http://tissues.jensenlab.org/

Genes (7156):
SLC35E1, CTBS, GDI2, TCIRG1, R3HCC1L, ACP6, TOR1AIP2, SUMO2, SLMAP, LGALS1, ALG9, CFTR, NPM3, KRTAP13-2, EPM2AIP1, BOLA2B, AP5S1, PYGO2, MAP7D3, RPL19, PIEZO2, SPAST, BCL2L13, TAF2, SRSF3,
PIK3AP1, GLIPR2, LSG1, CYP26C1, PCCB, DPYSL3, WDR18, GCLM, GNG10, SLC25A51, TAF15, TXNL1, TIPRL, WDR45, CUL9, HPCA, TRIM27, ALOX5AP, SYF2, MAPK1, RNF214, ASB16, MMAA, CBX5, RPS21,
MED1, ENAH, SNX12, PACS2, VMA21, VASP, EIF2D, DUSP21, STAG2, ARF5, DHX16, OSGEPL1, PHF14, NOMO1, CYP7A1, FMNL2, GRIPAP1, SERBP1, VAT1, PGP, LLGL1, PABPC1, UBE3C, SLC7A6OS, SPTA1,
ACBD3, SYTL1, HLA-DRA, KIAA1191, PTPN14, ROCK2, RPS6KA2, LTA4H, FOCAD, LRRD1, DDB2, CLPP, KCNV2, RGS3, RRP7A, ZAP70, PLEKHG4, PTPN2, PRCP, LCMT1, MYO1A, ABLIM3, DDX56, PEF1, PHF1,
NAA11, MTX1, ARHGEF17, KAT6B, GOSR1, NOL7, SLIRP, EPB41L3, HPRT1, GNAL, BOLA2, MPDU1, NCOA6, THOC7, NLRC5, HOOK1, SEC61B, DCTN4, USP9Y, ALDH9A1, ANKRD30B, HOXB2, CD59, RAB3GAP1, SLTM,
TNFAIP8, ABCB7, MRPL20, CRK, FAM120B, ALAD, OGDHL, FAM120A, CD3D, RILPL2, ATP6V1C1, MR1, MIA2, IL18, MYL6B, TBL3, EIF4G3, HNRNPF, PPP2CA, UMPS, CTAGE1, PABPC5, MCL1, USP17L27, KRT12,
LDHC, PLSCR1, GMFG, NUCB2, CLINT1, PPP1R3D, SKAP1, FERRY3, SYNE3, TCEAL5, KRT1, PRPF38A, MAGI1, RAB28, ASL, EFHD2, HPCAL4, SSRP1, STAT5B, RPL22L1, PPP4R3A, BYSL, USP17L15, MRPL40, H3C1,
DDX1, ANKRD28, RPP30, PHLPP1, SREK1, PIK3CB, EIF2B4, RHOJ, PRDX3, KRT76, HAT1, NFXL1, DAPP1, ACTG2, PCID2, LINC02693, GON7, CSNK1G3, MSL2, UBE2D1, PRKD2, ACTR10, ZNF292, MED10, TRAF1,
ECE1, SHMT1, DOCK6, PURG, GIT2, NWD2, HEATR5B, CDKL1, LSM4, SENP3, VTA1, PLEKHO1, MTPN, U2AF1L4, RCL1, DDHD2, MED21, PCM1, ENO3, CDKN2C, RCSD1, TBC1D8B, TLK1, LRRC58, C12orf43,
RAF1, RRP1, IDH2, SNRPN, ACP2, RDH13, RFTN1, CEP350, TAB1, IL16, TMEM35B, DNAJC25, PNP, CNN2, ADI1, WNK2, MGST3, CD44, ZC3H7A, CYP4F22, CAST, ATOX1, POLR3A, PLCL2, PRKAA1,
MRTFB, DAP3, GCSH, SFXN2, ECI2, NOP9, SEL1L, EPN1, SH3PXD2A, HAUS3, GNA14, LRFN5, DERA, MTMR1, RBM5, UBA5, PLOD3, SAFB, SSBP2, PPP1R7, FYN, WDR44, FIGNL1, PUM2, RALGAPB,
NDUFS1, ZNF24, CALM3, NAA30, HNRNPK, PTPRK, ILDR1, POLR3F, VPS29, H4C2, FNBP1, COMTD1, KYAT3, PIGT, GPR87, PPIL2, PIAS1, CDC16, MRPL37, SERF2, C2orf15, LARP1B, TRMT61A, CRNKL1, SIGIRR,
MBD3, PLP2, RHOA, PCYT1A, MYH7B, NSD1, DNMT3B, IHO1, WDR35, PLCL1, ATP11C, CHMP7, PECR, NCDN, BDH2, MYH1, RAB5B, LST1, RPL14, CCDC6, TTLL12, AZU1, AARS2, NAPB, PIGM,
ZNF414, TTC27, NECAP1, BPI, ARL6IP1, STIM1, CCDC12, ARHGAP27, LIPT2, ARAF, PSMC2, PALM2AKAP2, TAGLN3, UBAC2, FUNDC2, UBE2D3, CDK16, PSME1, CRIP1, CCDC92, PLCH1, NSRP1, PRRC1, DDX55, TUBGCP3,
C19orf53, EFHD1, FBXO2, YBX1, U2AF2, ANAPC1, PDCD4, TRMT11, UBQLN2, DLD, PSIP1, CHM, GCOM1, YDJC, SFPQ, MIR9-1HG, PRKRIP1, SYAP1, A6NFM0, INTS5, SLC4A2, RIC8B, BRD4, ZBTB4, UFSP2,
CHSY1, ZNF555, CNPY2, CPNE4, RASAL3, ITFG2, CCDC88A, VAMP8, FTH1, HNRNPA1, SRSF1, NFIC, MRPL27, ZC3H7B, ZNF800, SNX5, ALDH1A2, UVRAG, TXNDC5, TUT7, CLGN, RB1CC1, RSBN1, PCBP1, RPN1,
NFKBIB, GLRX3, STUB1, SATB1, OAS2, SPATA17, MACF1, CCDC142, ATP6AP2, AKAP17A, COMMD7, APEX1, TIMCC, NXF1, KDM4C, SARNP, VPS13D, PRDX4, TRIM33, MMS19, MAP4, DIAPH3, TEX10, DZIP3, BZW1,
BCLAF1, ARPC5L, KRT78, CLOCK, LSR, SLC39A7, CRBN, GON4L, TGFBR2, RAB6B, EEIG1, NIPSNAP3B, LIPE, CFAP52, SSB, DCP1B, ETS2, SLC3A2, CAPN13, EVX2, RANBP1, AP2S1, UBE2NL, PPP2CB, MRPS17,
HERC2, TBCK, PDHB, CCZ1, CDS2, MBD1, USP9X, KIF3A, BCL3, TEX15, AP3M1, PITPNA, PDE6A, KREMEN1, ATP5IF1, RTCA, DEPDC5, NUBP1, PSTPIP1, CCDC127, NUDT19, GZMA, CREB1, MYO5A, PDIA4,
SIT1, STIP1, RPL35A, ABCB4, H3C14, FBL, TRA2B, NCOA5, H2AX, XPO4, P4HB, TAF8, CPT1C, LYZ, PAF1, MAPT, TCF7L2, ECM2, GYG1, KCTD8, NCLN, PLS3, MSRA, SNX27, NUDT5,
DSP, LILRA2, FN1, TRAPPC2, CARMIL1, C10orf120, AGO3, SMG1, ARHGEF7, CNNM3, B3GALNT2, NFKB1, EIF1, NAT10, PSPC1, STMN2, TCEA2, TACC1, OCIAD1, DXO, CPNE9, H2BC17, TANC2, PYURF, RAB25,
MCEE, ST6GAL1, RAB6A, CDC37, NDUFS5, HAPLN1, RIC8A, HCN1, KRT13, CCDC25, SRRM2, PPIL4, KCNA2, LUC7L, MAPK15, TMEM87A, THG1L, POGLUT3, TDRD3, PIP5K1C, GRPEL1, NOP16, KRT80, CTSZ, BTN3A3,
DMC1, XRN1, ACTR6, GPD2, CEMIP2, LYST, WASF2, GOLT1B, KRT31, HDGFL3, BMP15, CTPS2, PIGX, HNRNPA3, AKR1C2, BCAS3, SHFL, SPRYD4, RALGAPA1, LGALS9C, WBP1, PTPN12, PDIA6, NEDD4, SNRK,
DOHH, TAOK3, GUK1, FARSA, RHOBTB2, TMX3, STAU1, MRPL41, H4C5, REL, ENY2, SERPINB10, RNF41, UBAP1, THEM4, HIRIP3, VAV1, NUCLEOLIN, MYBL1, AKR1E2, SIMC1, USP4, RBCK1, IPO9, EIF4A2,
CDC23, C8orf33, RBM42, NFATC2, TSC22D2, PTPRE, PITHD1, AIP, RETSAT, SCRN2, TMEM245, IDS, ALG6, QTRT1, PTTG1IP, TRAPPC2L, CCT2, SACS, OSBP, MOB3A, YWHAG, BORCS6, MAP1S, RAB3GAP2, RNASEK-C17orf49,
MALSU1, PSMC6, ATIC, GTF2A1, AGXT, CLCC1, ISCA2, PCDHB2, CEACAM8, EIF3M, ACTA1, EEA1, ANAPC16, LAT, GNAI3, AGFG1, AAGAB, ANGPTL7, CPT1A, GPX4, OSBP2, FLI1, SPG7, GGA2, CNTLN,
GMFB, THUMPD2, RBM19, TSSK3, GALK1, PDCD2L, FMNL1, UBL7, INTS13, PDS5B, MOB1B, NDUFA9, OPTN, COMMD3, ENO1, ANKZF1, LRATD2, KPNA3, OGDH, ANK3, SAAL1, PRKAG3, KCNAB2, PSMD4, SDF2L1,
ARPC4, MASP1, ZNF696, MAP2K3, SEC24B, SIRT3, TTI2, C5orf34, BORCS8-MEF2B, PTPN6, INTS14, NGDN, UBE4A, USP17L26, PTGR3, WDR87, DAXX, IARS2, MMGT1, AP3D1, TBCB, VAV3, RANBP9, DENND1B, ELP6,
H2AC8, YWHAQ, EIF2S2, METTL14, SCO2, TADA3, COX5A, ARCN1, HAS1, RAB35, UBR3, GALT, TRNT1, PGAM1, RPS3, HCLS1, DAD1, H3-4, NIBAN1, TOR1A, UNC45A, PSEN1, TUBB1, INPP4A, PRRC2C,
FXR1, ZPR1, LRP1B, PUSL1, POLR3H, ISG20L2, DHRS7B, PI4KB, NSUN7, SEC23B, AP1B1, MRPS15, SLC7A5, PPP3CA, GNAT1, PUM3, SEPTIN3, DNASE2, RPL5, FEN1, MTFR1L, SLC25A6, EXOC4, ZNF639, H2AC17,
UBXN1, COPS6, SLC4A1AP, DERL1, ICAM2, PARK7, MAT1A, NDRG3, ELL3, KRT86, NDUFB5, CCDC13, RAB33B, PIP5K1A, MOCS3, FGFR3, ACAP2, ACACB, PDCD11, RBP4, FDX1, WDR47, TMUB2, RTCB, BCAP31,
LRBA, RXRG, RASA3, PARP6, ESD, DNAJC3, PFAS, SCAMP3, S100A6, CCDC97, TRAPPC11, FBXO44, IRAK4, MRPS9, CCDC43, TERT, H1-10, DNAJB2, RHBDD2, BLOC1S4, KRT19, H2AC7, IFI16, SLC75A1, ARB2A,
IMPDH1, STPG4, WDR11, CBLN4, ZNHIT2, SSH3, SPOCK2, ACAP3, RPL17-C18orf32, EEF1D, GPR153, FGFR2, CDK7, FLT4, C7orf25, CLCNKB, LONP1, MYO5C, YEATS4, DDX24, CFAP36, JUND, OTUD4, NCAPG, MRPL15,
MAGI2, STK38, HSPA4, SYDE2, FGL2, PHPT1, PABPC1L2B, TBC1D23, KRT84, CNOT11, MAN2A2, ELP4, VAX2, CIRBP, SNX6, PACS1, APC2, YIF1B, TYROBP, TFAM, PRG2, ECT2L, H2BC26, MARK4, PRKG2,
TNNT2, H3C12, TSPAN18, KRT10, ITGB1, ALOX5, SP140, ECPAS, EFR3A, ARHGAP15, MOV10, SLC25A36, VKORC1, SPTB, UBR4, REXO2, RFC2, SPIRE2, PFKFB1, LY6G5B, TTC7B, PMM2, NAB2, KLC2, NOS1AP,
TNNI3, OTUD7B, STAT1, DCAF8, TAF5L, KPNA6, MTMR2, RBM8A, MYO1C, TOP1MT, PNKD, ETNK1, SYNE1, LAMTOR4, TIGD5, DGLUCY, APAF1, MNDA, ATP5F1B, PYGL, PPP2R5B, DCAKD, CCNY, SGPL1, PSMB9,
MLH1, ABRAXAS2, SMARCC2, H4C6, E2F4, PAXIP1, FTSJ1, KRT28, PCK1, PPP1R11, DCPS, COG4, SH3BP1, CHCHD6, INO80E, HOMER2, GNL3, RBMXL3, MYO1F, FUCA1, TIRAP, DYRK3, GSTT2B, MRPL57, HGS,
ATP4A, TTC9C, PFKL, PPIP5K2, FAM133A, METTL9, CLTC, GGH, PDZRN3, GTF3C5, PPP1R12C, UTRN, PCTP, ANKRD7, POLR2B, CREBZF, VPS26A, RHOF, ZNF562, CD302, CAMK2A, SMU1, TNIK, TMT1A, MARCKS,
TCERG1L, ARL3, VAPA, DNAJC5, RAB8A, FBXO7, SNRPG, TRIP11, ILF3, DDX60L, LMF1, DNM3, DENND2A, ACADVL, BRD3, LRRC42, RFC5, BRAF, TSPY8, CACNB3, IVD, GLE1, SETD1B, PADI2, ENDOG,
SLC32A1, GUSB, ATP6V1H, DPYSL2, RCE1, H3-3A, GIMAP5, MRPL18, B4GALT5, TCEAL6, MSH2, NUP42, GTF2E2, ZMYND11, RAD23A, SRP72, RAB11FIP1, EIF3B, VIRMA, LIPA, CUL3, PAIP2, SLC39A4, SSR1, ATE1,
APOC3, TSTD1, SNX4, RPL13, SETD1A, NFKB2, PCYOX1L, PDPR, ACTR3B, HMGA1, DHX38, SEC62, DPYS, VWA5A, TANGO6, RABL2A, TSEN15, RAB4B, ALB, PRPF3, COX5B, KIT, SKP1, SRA1, TIPE3,
TTC9, UBE2V1, IRF4, TASOR, ZBBX, GFM1, PRORP, CHID1, RFX1, DPP10, BTN3A1, TOLLIP, ZC3HAV1, RBMXL2, ARSI, GGTLC3, DCTN1, SPN, PAFAH1B2, TUBB6, PABIR1, NUP210, GOLGA4, PHB2, PRUNE1,
STX4, UBA2, FDPS, GTF2H2C, IRAG2, MUL1, GCNA, ISOC1, ABCB10, PSMA4, PSME3IP1, DENND10, PRKD1, TUBB2B, STAT6, CTAGE8, NUMBL, TMED8, U2SURP, GPN1, RCC1L, XPO5, DYNLL1, USP39, GBP2,
UBL5, MAP2K2, PSMG1, CHD5, C1orf226, TARS3, NUDT16L1, CHCHD5, GPX1, MMAB, ANPEP, NUCB1, ATP2B1, AGA, ACTN1, UNK, GSTP1, RBKS, LRRC57, ATP5PD, H2AC1, ZNF626, RARS2, SELENOO, CASP5,
TSPY3, SRCIN1, NDUFA2, STARD9, RAB4A, IRGQ, EIF3J, PRKACB, EIF4ENIF1, ELF1, FAM151A, HPCAL1, TRA2A, CCT8, BAK1, MICU2, SPTBN5, ADISSP, HNRNPUL2, SMAD1, SZRD1, MCFD2, RGS20, CANX, GFAP,
CHCHD7, SEPTIN2, HLA-G, HADHA, PNPLA2, NIPSNAP2, POLR2I, GTPBP3, C12orf57, ALDH1B1, IMPA1, CLN6, ACTL6B, TESPA1, PDS5A, TNPO2, MORC2, DENND4A, FNBP4, SP1, KIAA1614, DDX19A, MRPL21, NT5C3A, PUF60,
KIF5A, SNAP29, LCA5L, MGME1, TOR1AIP1, HSPE1, LUZP2, TRIM4, SETDB1, CDK20, NLRP4, NCBP3, PHF8, SNF8, TFRC, CPNE8, RPA1, XAB2, RPS8, CCM2, GGCX, IFNW1, ICOS, WNT8B, MON2,
PSD4, IQGAP3, RNF181, MED30, ARHGAP33, PPIP5K1, PRKCH, MICU1, GTF2F1, ARHGAP1, SHROOM2, GEMIN2, TANK, WAPL, OAT, APOL2, BCL11B, CD53, NUP35, VPS50, PRPF4, KRT35, KHDRBS2, SF3B4, WDR46,
RIDA, STAB1, KIF2B, TLE6, ATXN2L, DDX10, CDK2AP2, B4GALT4, ANKRD44, CEP250, RNF40, EXOSC4, TET3, DOCK8, AK2, DNAJC16, LRRC20, SAP130, NUP62, PSMF1, FHL3, BAG6, UQCRC1, CYB5B, SRPK2,
URB2, TBCC, LPCAT3, PRF1, EIF4G2, HDLBP, COASY, CLIC2, SCP2, BST2, NME3, RPLP0, EMC6, MRPL24, EIF4B, H4C4, C19orf25, NUMA1, APOA1, ABHD14B, RUSF1, IL4I1, SCARF2, VPS33A, MSMO1,
RASGRF2, PPP4R2, KLHDC10, ZIC2, WBP4, PEBP1, EIF4A3, KLF13, STEEP1, DGKB, RAMAC, ADPRS, INTS8, EML4, PIGS, NCAPD2, VTI1A, HSF1, C15orf40, ANAPC5, SMC6, FAH, VIM, SWAP70, CZIB,
NFKBIA, TOP3B, PISD, EBAG9, ERCC2, SMPD4, DLAT, FAM81A, RCOR3, KRT39, ZFP42, VKORC1L1, MSI1, SNX15, ASF1B, SHMT2, RAB6C, MED23, USP17L28, ZNF438, NFKBIL1, ATRIP, KPNA4, AP2A1, DCTN2,
NUP93, VRK3, SCYL1, POLR3C, LOC100653515, RBM45, FAF1, GHDC, UVSSA, VMA12, MT-CO1, DTYMK, IKBKB, DR1, ZNF621, EHD3, RPRD2, NMT2, PDCD10, SUN1, H1-1, LIMK2, BAG3, SRRM1, MIEN1,
URGCP, RPL9, DMXL1, DOCK11, EIF1B, IRF2BP1, CEP97, STXBP2, FBXL12, ORMDL3, VWA8, ELMOD2, EXOSC3, RAB3A, BCL10, B3GAT3, SSNA1, NME1, PCBD1, TTC8, AFTPH, BNIP2, BLOC1S1, POSTN, ICE2,
KRT73, FOXP1, PHF21B, ERI3, ZNF836, HK3, NACA, DAGLB, RAB31, CCR7, MROH2A, RNASE3, LIG3, ZC3H4, SF3B6, GPRIN3, PSMA1, EXOC6, MKRN1, EML3, B3GAT2, ABRAXAS1, RAB14, DMD, HAUS8,
EIF2AK4, MOB4, TRAFD1, YTHDF1, ABCD2, SIK3, PRKCI, ATP1A1, LYPLA1, DNAJC2, NPLOC4, FGFR4, ZFAND6, SIRAL2, COMMD10, S100B, UBE2Z, PRPF18, ADA2, CTBP1, IWS1, TRIM56, NUP214, GIGYF1, LSS,
GSK3B, CHMP1A, BCKDHA, TFIP11, SMYD4, MAPK10, CD4, RAB8B, VWA3B, CDK4, ACADL, CCDC85A, INTS1, NUFIP2, KAT7, HERPUD2, ARHGAP18, H2BC3, UBE2L6, VPS36, PI4KA, NFRKB, MTRF1L, NFATC3, RAB1B,
SNRNP70, ARL17B, WDR37, RABL6, RPS5, KRTAP13-1, PLD3, FHOD1, CD2, NOL6, DYNLT3, SF1, EIF5, TRMT112, SOD2, HBD, TIMM13, NHERF4, CNTROB, FGFR1OP2, KDSR, DGUOK, BIRC6, MYB, DDX28,
NAPA, TKFC, CDC45, PANK2, DNAJB8, DNAH8, SOS2, INIP, ZCCHC3, INPPL1, H2AC11, APBB1, SVOPL, PSMA6, DNAJB6, RCN2, OSGEP, DDX51, ITGAX, LCP2, RPS23, COQ9, GOLPH3L, TASOR2, PPP1R9A,
PYCR1, FLNA, MAPK7, PDP1, MED29, MRPL16, LRP3, TIMM21, HRAS, CDK13, CAMK2D, FKBP11, DSTN, CD101, THADA, NAA20, TPM4, MTO1, SCOC, GTF3C1, COG3, SP100, CEP120, NCKAP1L, PAM16,
ODR4, PLIN3, CRMP1, ZNF25, SAXO6, PKLR, RPS17, SELENOI, RGPD4, S100A8, NMNAT1, MRPL11, OCIAD2, GPS1, MSL1, WTAP, MICAL1, FHL1, ITIH3, MSL3, VPS16, TADA2B, SON, AKR1B15, RRAS2,
ANXA8L1, CGGBP1, DIS3L, SEC11A, DNAJA4, LPCAT2, SLC25A24, GLUD2, KRT32, RAB24, GSTM4, TCEAL1, UBL3, NOTO, METTL15, CTNNBL1, DENND4B, GALNT13, GPHRA, QDPR, SRFBP1, IL7R, CREBRF, NAGK, PRKD3,
VPS39, GET3, NOP14, ACSL5, RAP1GDS1, NAA38, ZNF638, PGM3, ALDH1L2, SRI, MPHOSPH9, CPB1, GTPBP10, WDR48, CDC73, CHD6, YARS1, PSMB3, LANCL1, STX17, PLXNA1, TPI1, ELAC2, PUS10, GSTT1,
HLA-DRB5, HSPB1, ZNF598, UTP18, MIF4GD, THEM6, GBP7, GLS2, PRKRA, CDK12, OXR1, NDUFAF3, SRSF4, GABPB1, ASH1L, ZRANB2, FBXO3, ZZEF1, FAHD1, YPEL5, SQOR, CCDC42, CASK, CAPZA1, CARD19,
ATP5PB, COX7A2, SVIL, BLTP2, ANKFY1, PEX1, TUBGCP2, PCK2, TBL2, USP34, HNRNPUL1, NIPSNAP3A, ARMH3, RPN2, FRA10AC1, NRDE2, FGFR1, RBMXL1, DIMT1, UTY, CAAP1, NRCAM, HTRA2, DCTN3, SMAP2,
KLHL22, GOLGA3, IGF1R, DUSP12, UNC119, MRPL47, DNAJC25-GNG10, RPAIN, SLC25A40, OXSR1, NDUFB11, ACAA2, ITGA6, MSRB2, FNTA, GCC2, EEF2, AFDN, KIAA1328, PEX16, RAB13, KAZN, STX3, GFUS, H2BC1,
SOD1, ARFIP1, FXR2, TCAIM, RPS6KB2, SMC2, RBMX2, HSPA4L, MAP2K6, IBA57, CMPK1, DDX50, ANKRD52, KANSL1, NOC3L, ACADM, SRSF7, GANAB, SELENOM, PXN, PPP2R1B, AQP3, SP3, CEP170, LRRCC1,
KXD1, JPT2, MT-ND1, CORO1C, TIMM10, YIPF5, CLPS, PRG4, TNIP1, TMEM209, TCF7L1, CERS2, CFAP20, DNM1L, NIT2, RRP1B, CLEC3B, TLE3, NUP160, SF3B5, SLAIN2, CHEK2, ACADS, NKX6-3, MYO1E,
SACM1L, UBTF, CPS1, CKB, NDUFV3, RPL24, RRP8, UBE2E3, EXOC5, PBXIP1, EIF4EBP2, PCLO, CIZ1, USF2, PPM1A, RUNX1, YJU2, DARS2, UNC93B1, GDAP2, ADA, ZNF512, KIN, RPL37, GDF5,
NIPBL, CTSA, POLI, ZNF428, TUBA1C, EXOC3L4, HSP90AB1, FMC1, CDIPT, KDM2B, EIF5A2, NAP1L1, CISD1, ARHGAP32, FBXL2, FBP1, ORM2, CCDC93, SHC2, DDX21, MT1F, SLC27A1, DNAJB14, BRWD3, RAB9B,
AACS, H1-2, POLG, PHIP, HECA, FUBP3, PYHIN1, INPP4B, SMARCD3, MRPS31, LY9, LY75-CD302, FBXL17, BRMS1, ATP6V1D, METTL3, SPCS2, UPF3B, CDKAL1, LRCH3, ANTXR2, PANX1, LAMB3, EPS15, ALDH16A1,
TTC7A, SLC4A3, NEDD1, PPFIBP2, COG8, AC092811, NUTF2, ZC3H18, SCN2B, ITGA4, KTI12, GALM, GCDH, MED25, CASQ1, HSPA8, IL18R1, BRAP, PFN3, FASN, SMARCE1, PWP2, STK26, IQGAP2, ELOVL1,
NXT1, NECAP2, TK2, SYNCRIP, ZNG1F, FASTKD5, SERPINB8, BMP2K, WDR81, EIF4EBP3, PPP1R21, TAP2, CENPB, DHX30, ACAD9, RAB27B, COPS5, ARFGAP1, HHIP, TPK1, ARID1B, TMPRSS11B, TOMM40L, HEATR6, ACTC1,
PARP16, RIOX2, MAST4, DHX15, RHOT2, KAT2A, HIGD2A, L3MBTL3, NCBP2, ARF1, SH2D3C, USP36, APOL3, SECISBP2, OSBPL8, ARFGEF1, SEC13, RMND5A, AMBRA1, PPIC, ZC3H8, SLC9A6, FBXO22, VCPIP1, MRPL49,
KATNB1, SUMO3, CASP10, NELFB, D2HGDH, PDGFRA, FBXL18, TNNI3K, CAB39L, GFM2, CMTM7, MAZ, PYCR3, CD6, CAMK4, LLGL2, TCEA1, AGPAT1, CTPS1, NUP85, AP5Z1, TXNL4A, FAM107B, EMSY, PAXBP1,
C10orf90, CORO1B, HGH1, ARL2, PAPOLG, GSPT2, SYT6, CEP57L1, MDH2, MYO9B, TMA16, FXN, SLC44A2, KCTD12, HMG20A, WDTC1, ZNF346, NUDT2, GOT2, CRLF3, ZNF217, FAM241B, CTDSPL2, ABCD1, RALGAPA2,
SUN2, ZHX2, OR2AE1, ELL, LMNB2, SUMO4, MTERF4, NIFK, BLOC1S3, KAT5, NCF4, NDUFA8, STYX, PPP2R2C, FAM120A2P, HTATSF1, PHKG2, METTL16, MT1X, UQCRC2, KRT71, ZNF343, KLC4, CEP85, UNG,
COPS3, MYEF2, METTL1, ERMP1, ACOT2, RANBP3, GCKR, NFYB, MYO10, MCTS1, ALKBH8, RANGRF, SPIN1, RACK1, HSP90B1, RASSF2, UGGT1, QKI, FTO, SORL1, PARL, ANXA8, RNF146, AGO1, PLEKHF1,
ZC3H11A, NEFH, CAND1, APTX, ZNF483, TUBA4A, SYNJ2BP, ARPC1A, CNTF, NSMCE4A, TRIM26, CYRIB, ZFR, NOP10, PNKP, THUMPD3, EIF3D, TPD52L2, MFAP3, TXNDC9, PPP1CC, CCDC150, ANXA7, GATAD2A, VPS37B,
SEL1L3, TUBG1, EIF2B1, MAP3K3, MAFG, TAP1, ING5, KRT15, CHCHD4, ZNF706, COG7, GTF3A, OBSCN, HARS2, SLC25A10, LBR, IKBKE, PRPSAP1, QRICH1, SMUG1, COA3, CD58, FBXO24, ETNK2, MBLAC2,
CCDC9, MAD1L1, MAIP1, OARD1, BLVRA, ZNF22, ABHD17C, SEMA4F, LENG8, NUP155, PSMD8, TAF4, CNOT6, TOM1, SERPINB1, USP11, HSD17B10, SLFN12L, HERC4, GATA3, TUBA8, ACOX1, DHRS11, ZYG11B, THYN1,
PRPS1, RFXAP, BRWD1, GNE, NCEH1, SPRYD3, NUP54, SYNGR2, MLYCD, RAP2B, HSP90AA1, RAB15, KPNA5, RPL6, KRTAP2-4, TRIM22, DPH1, ATG16L1, MIPEP, PIP4K2B, ELF2, WDR55, DNM1, ANKRD13D, MCCC2,
EPS8L2, LZIC, RAD21, TPM2, CYP20A1, DICER1, PITPNB, MTM1, CPLANE1, MRPL14, MIA3, CTDP1, RBM22, RBMX, SMARCD1, IMMT, FLYWCH2, LCN2, LRSAM1, MRM3, TMBIM1, FUS, MINK1, DGKI, LRRC8A,
PEX19, HNRNPR, GNPNAT1, C9, NHLRC2, ATG7, XRN2, PIWIL3, GSTO1, DENND2D, TOE1, RDX, NSFL1C, TLE5, LRIF1, LIMA1, IGF2BP1, KRT4, CPSF4, RGS19, ATP1A2, ETFB, NOS2, VAMP3, SLC16A3,
GIMAP8, HERC1, ILF2, UQCC1, HVCN1, TTC4, SMPD2, RAB19, TMED10, KRT85, PTPN1, PIN1, HNRNPH3, THAP12, SLC27A3, BRIX1, RPS6KB1, RSRC1, MTA1, GSTK1, VMAC, HUWE1, POLE3, NUDT1, AFG2B,
ARMC8, TRIP12, TSNAX, CYP2B6, TIMM29, ERAP2, CACTIN, MXRA7, PTPRJ, NSF, PELP1, CLTB, ACYP1, IER3IP1, TEP1, SIRAL1, UBASH3A, SEH1L, ZNF512B, TCEA3, CARHSP1, NBEAL2, CIB1, NTHL1, ECH1,
FTL, NAMPTP1, USP20, CD2BP2, TRAF6, CUL1, H2AC25, WNT16, RAP1B, NFS1, OSTF1, MCM4, PABPN1, IMPDH2, TUBGCP4, CTAGE9, LDHAL6A, RAPGEF2, SERPINA1, KRT7, TMEM65, ELOF1, RAD9A, CALM1, LDLRAP1,
RPS9, CDYL, MRPL23, BRD2, SBNO1, UBE3A, H6PD, SNRPD1, MTREX, ZHX1, CFL2, TUBA1A, TCOF1, RPP25, AMDHD2, RNF114, B4GALT1, SURF2, YY1, PPP6R2, AKAP8L, DUSP3, PRPH, ARL1, KRR1,
SUMO1, RPL31, PCNP, KIF16B, HECTD1, CSRP1, RAN, MSH6, CCDC59, GAK, CPQ, KGD4, RBM7, IGF2R, HIP1R, DISC1, MAPK14, CPNE6, PSMA5, FAM78A, SSBP4, RPL28, TAPBPL, RPS6KA6, KDM6A,
GABPA, BABAM1, TMED5, REPS1, LRP2, SIRPB1, WBP2, EIF3G, CLTA, NUP43, PGD, LMOD1, EPHA1, MRPS6, TRMT2A, CNP, DUS3L, DIAPH2, SEC61G, NPTN, DEF6, PRPF6, PHACTR4, UQCRQ, RBM3,
CPNE1, CRTC3, EPG5, SLC25A52, TRABD, CEP192, MAK16, HDAC2, PYGM, PCBP2, PABPC3, PEAK1, KDM2A, ZNF831, KHDRBS3, GRAP, MTRES1, KRTAP2-3, HSPD1, RGPD1, GDAP1, TOP2A, ATP5F1D, DPF2, GATD1,
LMBRD1, UGP2, YBX2, NLRP1, TDP1, RPS13, SELENOF, PLCG1, SSR4, GGT2P, ZFY, MRPL42, KLF16, TRIM38, CCDC186, HMGN4, RPS3A, RUFY2, VAMP5, TWF2, CCNH, FNDC3A, FAM228B, TSR2, BCL11A,
RIPOR1, WDR91, NDEL1, WDR74, GNG5, NHERF1, TWF1, PTPA, GFPT2, UBE2A, MRPS35, TGFB2, TRAPPC4, AMPD3, PLXND1, MAP3K7, ARPC5, KCNA3, DDRGK1, NACC2, CCDC14, EIF3E, ACAT1, CNPY4, EFTUD2,
MYO1G, COPA, UTP4, RNF25, UTP23, SNRPD2, HNRNPH1, MARK2, KCNT1, CHP1, ACADSB, HES7, SNAP91, MAPRE2, NLK, NR2C2, SCAF4, ARF4, ATF2, GBP3, MED27, PABPC1L2A, POLR2A, UBFD1, MRPS23,
TBC1D2, PSEN2, NAXD, SLC12A5, PNMA2, FGD4, ARHGEF6, CLEC16A, PIDD1, ULK3, GNAT3, TMC8, ARID4B, DUSP23, DNAAF5, PTPN9, PDCD6, FDFT1, ITCH, AGPAT5, PHKB, PITRM1, CANT1, CRYBG1, DGKZ,
POLR2G, HDHD5, HKDC1, TMEM230, SLC30A9, UQCR11, ZNF629, CLIC1, HMGCL, CAPG, BICRA, KDR, RAB5A, CHD1L, PUDP, AGAP1, OSBPL11, S100A11, PPP5D1P, PNISR, COIL, SMS, TMPO, HDDC2, CCT6B

Gene set: BTO:0005453
